Organism: Candida tropicalis MYA-3404
Source: Gene Ontology annotations
Aspect: molecular function
Evidence codes: IEA electronic annotation

Genes annotated directly (3):
- RAD51 (recombinase): enables, IEA
- RAD57 (putative DNA-dependent ATPase): enables, IEA
- DLH1 (recombinase): enables, IEA

Further genes annotated to more specific terms (11):
- CTRG_01943 (uncharacterized protein)
- CTRG_02669 (DNA-dependent ATPase)
- CTRG_03773
- CTRG_04789 (ssDNA-dependent ATPase)
- HMI1
- PIF1 (DNA helicase)
- RAD3
- RFC1 (replication factor C subunit 1)
- RVB2
- TOP1 (DNA topoisomerase 1)
- TOP2 (DNA topoisomerase 2)

GO term: ATP-dependent activity, acting on DNA
Catalytic activity that acts to modify DNA, driven by ATP hydrolysis.
Identifier: GO:0008094
Synonyms: adenosinetriphosphatase (DNA-dependent); ATPase activity, acting on DNA; ATPase, acting on DNA; DNA dependent ATPase activity; DNA-dependent adenosinetriphosphatase activity; DNA-dependent ATPase activity
Parent terms: is a catalytic activity, acting on DNA; is a ATP-dependent activity
Child terms with annotated genes: DNA helicase activity (7); DNA clamp loader activity (1); DNA topoisomerase type II (double strand cut, ATP-hydrolyzing) activity (2); ATP-dependent chromatin remodeler activity (1)
